# modified amino acid binding

Organism: Gallus gallus
Source: Gene Ontology annotations
Aspect: molecular function
Evidence codes: IEA electronic annotation

Binding to a modified amino acid.

Genes annotated directly (2):
- CBS (cystathionine beta-synthase): enables, IEA
- DPEP1 (dipeptidase 1): enables, IEA

Further genes annotated to more specific terms (41):
- A0A8V0XYT9
- A0A8V0YRI6
- ANXA1 (annexin A1)
- ANXA10 (annexin A10)
- ANXA11 (annexin A11)
- ANXA2 (annexin A2)
- ANXA5 (annexin A5)
- ANXA6 (annexin A6)
- ANXA7 (annexin A7)
- APPL2 (adaptor protein, phosphotyrosine interacting with PH domain and leucine zipper 2)
- C1QA (complement C1q A chain)
- CPNE1 (copine 1)
- FASN (fatty acid synthase)
- FTCD (formimidoyltransferase cyclodeaminase)
- GAP43 (growth associated protein 43)
- GAS6 (growth arrest specific 6)
- GPR143 (G protein-coupled receptor 143)
- GRAMD1B (GRAM domain containing 1B)
- GSDMA (gasdermin A)
- GSS (glutathione synthetase)
- GSTM2 (glutathione S-transferase mu 2 (muscle))
- HAVCR (hepatitis A virus cellular receptor homolog)
- HSPA8 (heat shock protein family A (Hsp70) member 8)
- LANCL1 (LanC like 1)
- LOC107050492 (glutathione S-transferase 2-like)
- MFGE8 (milk fat globule EGF and factor V/VIII domain containing)
- MGST2 (microsomal glutathione S-transferase 2)
- MMACHC (methylmalonic aciduria (cobalamin deficiency) cblC type, with homocystinuria)
- MTHFS (methenyltetrahydrofolate synthetase)
- OSBPL10 (oxysterol binding protein like 10)
- OSBPL5 (oxysterol binding protein like 5)
- OSBPL8 (oxysterol binding protein like 8)
- PLEKHN1 (pleckstrin homology domain containing, family N member 1)
- PRKCDBP (protein kinase C delta binding protein)
- RPE65 (RPE65, retinoid isomerohydrolase)
- SCARB2 (scavenger receptor class B member 2)
- SLC19A1 (solute carrier family 19 member 1)
- SMPD3 (sphingomyelin phosphodiesterase 3)
- SYT9 (synaptotagmin IX)
- THBS1 (thrombospondin 1)
- TIMD4 (T cell immunoglobulin and mucin domain containing 4)

Identifier: GO:0072341
Synonyms: amino acid derivative binding
Parent terms: is a binding
Child terms with annotated genes: phosphatidylserine binding (30); folic acid binding (3); phosphopantetheine binding (1); glutathione binding (6); L-DOPA binding (1)
